Organism: Homo sapiens
Source: Harmonizome dataset TISSUES Curated Tissue Protein Expression Evidence Scores
Set type: tissue
Association: protein-tissue associations by integrating evidence from manual literature curation
Measurement: association by literature curation

Genes (166):
NGRN, ALKBH1, CCL8, DNAJC2, TGS1, NR1H2, PSMD2, NPTX1, UBR7, RNF41, CDCA2, CNMD, ELOVL5, PPP2R3C, ATP5F1C, APOBEC1, PXDN, ATP6V0D1, PRRT3, LARP6, HSPG2, CALM2, POM121, SLC44A1, GPSM1,
SSX2, HELQ, DDX24, SERPINB3, PAMR1, GALNT16, CDC123, RBM4, AARS1, LIN7C, ANXA2, PDZD11, CNOT1, SS18, TGIF1, XYLT2, ITM2C, LAMC2, STC1, CCT7, ACTR1A, CCL7, CD47, SP7, CYB5D2,
ZNF12, XPO5, CALM1, SH3BGR, GJC2, CCT8, YIPF2, SERPINB6, HNRNPC, RILPL1, TPM3, PRMT2, GDF15, ATP6V1G2, MCTS1, UCK2, FOXO1, NRAS, TRIM5, TPR, MMP9, MCL1, DEPDC1, CDH11, SCYL2,
STRBP, USP6, B4GALT2, NFATC4, IGFBP4, GOSR2, NTRK1, IGFBP5, SSX2B, RBMXL1, FAM13A, TCIRG1, HDLBP, SLC25A25, RB1CC1, ATAD3B, HAUS3, SSX3, ARHGAP24, FOXO3, MKLN1, SPDL1, TMEM91, COL19A1, ZFYVE28,
MDM2, HOXB5, NEUROD1, FOXD4, CXCL6, RAPH1, VIM, NEDD8, PISD, ACOT12, QSOX1, ALPL, ARSJ, RBMX, VEGFB, SCARB1, KTN1, GPR162, RAP1B, IGFBP6, AJAP1, SERPINB4, CCDC80, ZBED8, CALM3,
ETFA, TGM3, ITGB3, PKM, DKK1, PTK2, NR3C1, SH3D19, ZNF429, ATP6V1E1, CTSK, SYTL3, PDCD6IP, TSPAN31, IL36B, BBS9, ETAA1, ZNF211, FSD1, PRPS2, ATP6V1C1, TCEA3, POM121C, HESX1, RBM14,
ACP5, TMEM119, TTN, RPP30, ZNF695, RADX, ARHGAP1, NGEF, STC2, SSX1, TXN2, FOXF1, BCL2L2, ZNF628, P3H2, MCM3

Gene set: bone cancer cell
Cancer cell of the skeleton. Cancers that begin in bone are rare but it is not unusual for cancers to spread (metastasize) to bone from other parts of the body. This is not called bone cancer, but is named for the organ or tissue in which the cancer begins. (BRENDA Tissue and Enzyme Source Ontology, BTO_0000372)
